nickel chloride
Homo sapiens, Harmonizome dataset CTD Gene-Chemical Interactions

Link: http://ctdbase.org/detail.go?type=chem&acc=C022838
Set type: chemical
Association: gene-chemical associations by manual literature curation
Measurement: association by literature curation

Genes (105):
ABCB1, ACO1, ACO2, ACTB, ADCYAP1, AKT1, ALB, ANXA2, ARRB2, ATF2, BAD, BAX, BCL2, BCL2L1, CASP3, CASP7, CASP9, CCL1, CCL2, CCL22, CCL5, CCL7, CCND1, CCR7, CD80,
CD86, CDKN1A, CHUK, CSF2, CSF3, CXCL12, CXCL2, CXCL8, CYP1A1, CYP1A2, EGF, EGLN1, ESR1, FHIT, FOSB, FTL, GADD45A, GSK3B, GUSB, H2BC26, H3-4, H4C16, HIF1A, HK2, HMOX1,
ICAM1, IDH2, IFNG, IGF1, IKBKB, IL15, IL1A, IL1B, IL2, IL4, IL5, IL6, IRAK4, IRF3, ISCU, JUN, KITLG, LEP, MAP2K3, MAP2K4, MAP2K6, MAP2K7, MAPK1, MAPK14, MAPK3,
MAPK8, MAPK9, MDH2, MDM4, MMP2, MMP9, MYD88, NDRG1, NFE2L2, NFKBIA, NOS2, NOS3, P2RX2, PARP1, PDGFB, PGK1, PGR, PPP2CA, PTGS2, RB1, SELL, THPO, TNF, TP53, TP63,
TP73, TRAF6, VEGFA, VHL, VIP
